GO term: cellular detoxification of fluoride
Species: Arabidopsis thaliana
Database: Gene Ontology annotations
Description: Any process carried out at the cellular level that reduces or removes the toxicity of a fluoride. These may include chemical modification or transport of fluoride away from sensitive areas and to compartments or complexes whose purpose is sequestration of the toxic substance.
Identifier: GO:0140114
Parent terms: is a detoxification of inorganic compound; is a cellular detoxification; part of cellular response to fluoride
Aspect: biological process
Evidence codes: IBA biological aspect of ancestor

Genes annotated directly (1):
- AT2G41705 (camphor resistance CrcB family protein): involved in, IBA
